GO term: nerve growth factor receptor activity
Species: Sus scrofa
Database: Gene Ontology annotations
Description: Combining with nerve growth factor (NGF), to prevent apoptosis in neurons and promote nerve growth, or to initiate a change in cell activity.
Identifier: GO:0010465
Synonyms: beta-nerve growth factor receptor activity; NGF receptor activity
Parent terms: is a neurotrophin receptor activity
Aspect: molecular function
Evidence codes: IEA electronic annotation

Genes annotated directly (1):
- NTRK1 (neurotrophic receptor tyrosine kinase 1): enables, IEA
